Gene-disease associations from all sources, text mining included, DisGeNET
Organism: Homo sapiens

SPINOCEREBELLAR ATAXIA, AUTOSOMAL RECESSIVE 3: SLC52A2, PEX6, SCAR3
SPINOCEREBELLAR ATAXIA, AUTOSOMAL RECESSIVE 4: VPS13D
SPINOCEREBELLAR ATAXIA, AUTOSOMAL RECESSIVE 5: ZNF592, WDR73
SPINOCEREBELLAR ATAXIA, AUTOSOMAL RECESSIVE 6 (disorder): CHD6
SPINOCEREBELLAR ATAXIA, AUTOSOMAL RECESSIVE 7: TPP1
SPINOCEREBELLAR ATAXIA, AUTOSOMAL RECESSIVE 8 (disorder): SYNE1, SYNE1-AS1
SPINOCEREBELLAR ATAXIA, AUTOSOMAL RECESSIVE 9: COQ8A
SPINOCEREBELLAR ATAXIA, AUTOSOMAL RECESSIVE, WITH AXONAL NEUROPATHY: TDP1, LIG4, TOP1, UCHL3, APTX
SPINOCEREBELLAR ATAXIA, X-LINKED 1: ATP2B3
SPITZ NEVUS, SOMATIC: HRAS
SPLIT-FOOT MALFORMATION WITH MESOAXIAL POLYDACTYLY: MAP3K20, MAP3K20-AS1
SPLIT-HAND/FOOT MALFORMATION 2: SHFM2, SHFM5, SHFM3
SPLIT-HAND/FOOT MALFORMATION 6 (disorder): WNT10B
SPONDYLOCOSTAL DYSOSTOSIS 4: HES7
SPONDYLOCOSTAL DYSOSTOSIS 4, AUTOSOMAL RECESSIVE: HES7, TBX6, DLL3, RIPPLY2
SPONDYLOCOSTAL DYSOSTOSIS 5: TBX6, DLL3, RIPPLY2, HES7, MESP2
SPONDYLOCOSTAL DYSOSTOSIS 6, AUTOSOMAL RECESSIVE: RIPPLY2
SPONDYLOENCHONDRODYSPLASIA WITH IMMUNE DYSREGULATION: ACP5, ZNF627, GH1
SPONDYLOEPIMETAPHYSEAL DYSPLASIA WITH JOINT LAXITY, TYPE 1: B3GALT6
SPONDYLOEPIMETAPHYSEAL DYSPLASIA WITH JOINT LAXITY, TYPE 1, WITH FRACTURES: B3GALT6
SPONDYLOEPIMETAPHYSEAL DYSPLASIA, DI ROCCO TYPE: UFSP2
SPONDYLOEPIMETAPHYSEAL DYSPLASIA, FADEN-ALKURAYA TYPE: RSPRY1
SPONDYLOEPIMETAPHYSEAL DYSPLASIA, KRAKOW TYPE: SIK3
SPONDYLOEPIPHYSEAL DYSPLASIA, MAROTEAUX TYPE: TRPV4
SPONDYLOEPIPHYSEAL DYSPLASIA, STANESCU TYPE: COL2A1
SPONDYLOMETAEPIPHYSEAL DYSPLASIA, SHORT LIMB-HAND TYPE: DDR2
SPONGIFORM ENCEPHALOPATHY WITH NEUROPSYCHIATRIC FEATURES: PRNP
SPRINTING PERFORMANCE: ACTN3
SQUALENE SYNTHASE DEFICIENCY: FDFT1
SQUAMOUS CELL CARCINOMA, BURN SCAR-RELATED, SOMATIC: FAS
ST segment depression (finding): CLCNKB, SLC12A3, TNNC1
STANKIEWICZ-ISIDOR SYNDROME: PSMD12
STAPES ANKYLOSIS WITH BROAD THUMB AND TOES (disorder): NOG, FGF9, GDF5
STAT3 Gain of Function: STAT3
STAT5B Deficiency: STAT5B
STEEL SYNDROME: COL27A1
STICKLER SYNDROME, TYPE II (disorder): COL11A1, COL11A2, AMPD2, COL2A1
STICKLER SYNDROME, TYPE IV: COL9A1
STICKLER SYNDROME, TYPE V: COL9A2
STING-ASSOCIATED VASCULOPATHY, INFANTILE-ONSET: STING1, IFNA1, IFNA13
